# negative regulation of muscle tissue development

Organism: Homo sapiens
Source: Gene Ontology annotations
Aspect: biological process
Evidence codes: IEA electronic annotation

Any process that stops, prevents or reduces the frequency, rate or extent of muscle tissue development.

Genes annotated directly (1):
- IGFBP5 (insulin like growth factor binding protein 5): involved in, IEA

Further genes annotated to more specific terms (8):
BMP4, TGFB1, SOX15, FGF8, USP19, FGF3, SIRT2, TWIST1

Identifier: GO:1901862
Synonyms: down regulation of muscle tissue development; down-regulation of muscle tissue development; downregulation of muscle tissue development
Parent terms: is a negative regulation of developmental process; is a regulation of muscle tissue development
Regulates: negatively regulates muscle tissue development
Child terms with annotated genes: negative regulation of striated muscle tissue development (8)
